Organism: Homo sapiens
Source: miEAA, NPInter mature

microRNAs (3):
hsa-miR-103a-2-5p hsa-miR-328-3p hsa-miR-652-3p

microRNA set: COPS6
